Organism: Sus scrofa
Source: Gene Ontology annotations
Aspect: biological process
Further genes annotated only to more specific terms: 461
Evidence codes: ISS sequence or structural similarity

Genes annotated directly (3):
- LEP (leptin): involved in, ISS
- LEPR (leptin receptor): involved in, ISS
- TNP1 (transition protein 1): involved in, ISS

GO term: sexual reproduction
A type of reproduction that combines the genetic material of two gametes (such as a sperm or egg cell or fungal spores). The gametes have an haploid genome (with a single set of chromosomes, the product of a meiotic division) and combines with one another to produce a zygote (diploid).
Identifier: GO:0019953
Parent terms: is a reproductive process
Child terms with annotated genes: gamete generation (306); mating (1); fertilization (82); meiotic cell cycle (155)
